Disease: craniofaciocardiohepatic syndrome
Species: Danio rerio
Database: Alliance of Genome Resources disease annotations
Description: A syndrome characterized by orofacial clefting, congenital heart disease, tall stature with variable dysmorphic features, gastrointestinal involvement, and developmental delay that has material basis in heterozygous mutation in the AMOTL1 gene on chromosome 11q21.
Identifier: DOID:0070791
Synonyms: CFCHS
Parent terms: is a orofacial cleft; is a autosomal dominant disease; is a congenital heart disease; is a liver disease
Evidence codes: IEA electronic annotation

Associated genes (1):
- amotl1 (angiomotin like 1): implicated via orthology, IEA based on AMOTL1 (Hsa)
